Organism: Canis lupus familiaris
Source: Gene Ontology annotations
Aspect: molecular function
Evidence codes: IBA biological aspect of ancestor; IEA electronic annotation

Genes annotated directly (1):
- ALG3 (ALG3 alpha-1,3- mannosyltransferase): enables, IEA; IBA

GO term: dol-P-Man:Man(5)GlcNAc(2)-PP-Dol alpha-1,3-mannosyltransferase activity
Catalysis of the reaction: an alpha-D-Man-(1->2)-alpha-D-Man-(1->2)-alpha-D-Man-(1->3)-[alpha-D-Man-(1->6)]-beta-D-Man-(1->4)-beta-D-GlcNAc-(1->4)-alpha-D-GlcNAc-diphospho-di-trans,poly-cis-dolichol + a di-trans,poly-cis-dolichyl beta-D-mannosyl phosphate = an alpha-D-Man-(1->2)-alpha-D-Man-(1->2)-alpha-D-Man-(1->3)-[alpha-D-Man-(1->3)-alpha-D-Man-(1->6)]-beta-D-Man-(1->4)-beta-D-GlcNAc-(1->4)-alpha-D-GlcNAc-diphospho-di-trans,poly-cis-dolichol + a di-trans,poly-cis-dolichyl phosphate + H+.
Identifier: GO:0052925
Parent terms: is a alpha-1,3-mannosyltransferase activity; is a GlcNAc(2)-PP-Dol mannosyltransferase activity
